Organism: Danio rerio
Source: FishEnrichr library GO Biological Process GeneRIF
Set type: genes linked to the term through PubMed papers that mention both

Genes (11):
smad2, smad3a, nomo, rbp7a, tdgf1, 192346, net1, nmnat1-rbp7a, bmp2b, clocka, pitx2

Gene set: regulation of nodal signaling pathway (GO:1900107)
